Organism: Homo sapiens
Source: ChEA3 tissue library, hematopoietic
Content: genes co-expressed with the factor in samples of this tissue

Co-expressed genes (300):
NANOGNBP3, RPL7P4, YWHAEP1, RP11-75A9.1, RP1-181J22.1, RPS15A, POU5F1P6, ZC3H4, SZRD1, ZNF84, RP11-673D15.7, FAM131B, METTL24, TOMM40L, SPMAP1, AC006509.4, MIF4GD, RP11-109N23.6, RLIMP2, ZKSCAN4, PLCXD1, ZNF354A, CHCHD2P8, RUNX1, BRD9,
RP1-199H16.6, RAB4A, ARMC10, TMEM62, LACTB2, CTD-2587H24.1, GOSR2, RP11-576C12.1, UBTFL8, RP11-68I18.2, FMC1-LUC7L2, CTD-2623H2.7, MTHFD2L, DDX19A, PRKAG3, TMEM115, RP11-337A23.5, RP11-63P12.2, PRSS57, NUTF2, MAP2K5, BRD9P2, RPL19P18, PARVG, DDOST,
MYO1H, LGALS9, DPP7, ARHGEF39, C8orf44-SGK3, CNPY3, HOXA6, CPXM1, URM1, RP11-72K17.2, GPS1, AZI2, PQBP1, DCPS, TMT1B, NME2, RP4-781L3.1, APEX1, IL33, TSEN2, GNAI1, PRPF31, RPS27AP3, RP11-474L23.3, SLC38A10,
AP1M1, SMG1P6, SIGIRR, SLC75A1, MICU3, ERI3, OS9, WNK2, AK2, THOC6, HOXB3, OSBPL5, MZT1, ZNF185, TMEM179B, GLT8D2, RP11-182J1.14, GSTA9P, ICAM3, OMA1, TRAP1, RPL39, EIF3G, ZNF593, RNASE2,
RPL7A, CARD9, SLC25A6, ANKRD34C, RP1-102E24.6, KCNAB2, SND1, FES, RPS15, RPS24, MAN2B1, RPS4XP15, EMB, MAD2L1, ANXA7, RPL26, EEF1D, GOLGA8N, CLDN10, RPL29, BSPRY, SPINK2, TADA3, CAT, RAB44,
GAPDHP20, RPL10A, EIF4H, RP3-431A14.4, NPTN, STYXL2, DGKZ, ACTR1B, MEGF6, AC012314.1, AC012314.2, AC012314.3, AC012314.4, AC012314.5, AC012314.6, RPL19, KLF16, STAT1, IQCH, RP11-686D22.7, ROPN1L, IFITM9P, CCDC86, AZU1, KHNYN,
STAC3, NUCB2, BAHCC1, PIWIL4, LRCH2, NUP210, PEBP1, ATP2B4, CIMIP2C, BTF3, CLEC11A, RP11-296O14.2, RPL27A, MTND4LP5, ARPC1B, RP11-455J15.1, HNRNPK, RPS4X, KRT17P2, MATN4, RPL18, SEPTIN6, TWF2, CHD4, MAN1B1,
RPL31, FBXO21, ACADVL, GANAB, TAS2R46, CCL23, ERLIN1, RP11-147I11.1, TPP1, SRGN, RPL28, FBXO46, HIGD1AP14, IGLL1, AC055876.1, RAC2, MACROH2A1, RPL37, CPSF7, APH1A, ERP29, KRT17P6, RPL32, BZW1P1, COL4A5,
RNF220, NLRX1, CLCN7, RP11-107F6.4, SPNS3, ESYT2, SNRPA, TRBV8-2, RPL12, CHPF2, BAK1, LSM4, TBC1D9B, HSD17B11, CFD, CIRBP, NUDT2, CCDC42, RPL35, HOXA9, GPX1, AIFM3, AKT1, STAC, RPLP1,
EIF4A1, ARMH1, RELA, NCKAP1L, RPL39P18, MFSD1, HMGB1P15, ARHGAP4, PRMT1, NBPF22P, ZNF559, LYPLA2, NUCB1, SRRT, RNF167, NUTF2P2, RP11-201K10.3, PRAM1, TMED9, ADCY3, RPL36, STING1, TELO2, LMAN2, TAGLN2,
CTSG, HSH2D, FEM1A, RPS13, RP11-108M9.5, RPL22, USP5, PUF60, RPL18A, ATG16L2, RPLP2, RNASE3, RP11-147K6.1, HDAC10, RPL7P54, SUCLG1, CHCHD2, DOCK2, MCL1, AKT1S1, BLTP2, ARHGAP42, GRN, SUPT5H, EEF1B2,
FUT4, DNAJC15, FLT3, IPPKP1, DDAH2, TRBV5-4, BLOC1S2, DENND4B, TRMT1, COL9A2, EEF1G, RPS8, SSH3, WDR4, SPNS2, ARAF, HACD4, PLD4, GTF2H4, CENPB, ST3GAL4, MAPKAPK3, ANXA1, ZXDC, SLC35H1

Transcription factor: NR1I2 (nuclear receptor subfamily 1 group I member 2)
